# CHLOROGENIC ACID

Organism: Homo sapiens
Source: DSigDB
Evidence: ChEMBL activity

Targets (2):
- KDM4A (lysine demethylase 4A): Potency 17782.8 nM
- EHMT2 (euchromatic histone lysine methyltransferase 2): Potency 12589.3 nM
